# nucleoside transmembrane transport

Organism: Macaca mulatta
Source: Gene Ontology annotations
Aspect: biological process
Evidence codes: IBA biological aspect of ancestor; IEA electronic annotation

The directed movement of nucleoside across a membrane.

Genes annotated directly (1):
- SLC28A2 (solute carrier family 28 member 2): involved in, IBA; IEA

Genes annotated directly: involved in, IEA (7):
HSP90AB1 SLC28A1 SLC28A3 SLC29A1 SLC29A2 SLC29A3 SLC29A4

Identifier: GO:1901642
Synonyms: nucleoside membrane transport
Parent terms: is a nucleoside transport; is a transmembrane transport
Child terms with annotated genes: purine nucleoside transmembrane transport (3); uridine transmembrane transport (7); nucleoside import across plasma membrane (1)
